# guanine salvage

Organism: Homo sapiens
Source: Gene Ontology annotations
Aspect: biological process
Evidence codes: IBA biological aspect of ancestor; IDA direct assay

Any process that generates guanine, 2-amino-6-hydroxypurine, from derivatives of it without de novo synthesis.

Genes annotated directly (1):
- HPRT1 (hypoxanthine phosphoribosyltransferase 1): involved in, IDA PMID:19527031; IBA

Shown not to apply (1):
- PRTFDC1 (phosphoribosyl transferase domain containing 1): involved in, IDA PMID:21054786

Identifier: GO:0006178
Parent terms: is a purine nucleobase salvage; is a guanine biosynthetic process
